Organism: Caenorhabditis elegans
Source: TFLink, small- and large-scale evidence

Targets (7):
- hsp-90 (Heat shock protein 90)
- supr-1 (SUPpressor of Rpm-1)
- mog-4 (putative pre-mRNA-splicing factor ATP-dependent RNA helicase mog-4)
- dnj-28 (J domain-containing protein)
- spcs-3 (Signal peptidase complex subunit 3)
- cnk-1 (Connector enhancer of kinase suppressor of ras)
- tasp-1 (TASPase homolog)

Transcription factor: akir-1 (Akirin)
